Organism: Danio rerio
Source: ZFIN single-gene phenotypes, by affected structure or process
Aspect: zebrafish anatomy

Genes whose perturbation gives this phenotype (2):
- lhb (luteinizing hormone subunit beta): (absent) lhb<zf592/zf592> ZDB-PUB-140923-17; (absent) lhb<zf592/+> ZDB-PUB-140923-17
- lhcgr (luteinizing hormone/choriogonadotropin receptor): (increased amount) lhcgr<zf593/zf593> ZDB-PUB-140923-17

Phenotype: postovulatory follicle
A follicle that has undergone ovulation and no longer contains an oocyte.
Identifier: ZFA:0001571
Synonyms: postovulatory follicles
Parent terms: is a ovarian follicle
